Organism: Homo sapiens
Source: DSigDB
Evidence: PubChem bioassay activity

Targets (1):
- PPARG (peroxisome proliferator activated receptor gamma)

Compound: Decanal
